Pathway: SUMOylation of immune response proteins
Species: Rattus norvegicus
Database: Reactome, Enrichment Map gene sets
Identifier: R-RNO-4755510.1
Note: members projected from human orthologs

Genes (11):
Topors Sumo3 Pias4 Nfkbia Ube2i Pias3 Ikbke Rela Nfkb2 Ikbkg Sumo1
